Organism: Homo sapiens
Source: ChEA3 tissue library, brain
Content: genes co-expressed with the factor in samples of this tissue

Co-expressed genes (300):
CLDN7, ANO9, SPINT1, ST14, RBBP8NL, KRT19, MFSD6L, EPCAM, ESRP1, CDH1, KDF1, VTCN1, CLDN6, VGLL1, EPS8L2, CARD11, LAD1, PKP3, NLRP7, ITGB6, GABRP, KRT18, PRSS8, DSP, KRT8,
WNT6, AP1M2, IRF6, CDH3, MYL7, CDC42BPG, GRHL2, RHOXF1P3, RAB25, F11R, ZBED2, JUP, ALDH3B2, PRSS22, PRR15, NBEAL2, RHOXF1P1, PERP, ADAMTSL4, TJP3, TINAGL1, KANK4, TACSTD2, HAND1, CTB-60B18.23,
KRT23, ARHGEF5, LA16C-60H5.7, RP11-496I2.5, GRB7, CTAGE8, GATA3, SP6, ENPEP, MUC5B, DSG2, DUXAP8, HAPLN1, SAA2-SAA4, TMEM139, HSPG2, GALNT3, TNF, CLDN4, SLC2A3, OR3A3, FAM25A, GDF6, RP11-351O2.2, LGALS9DP,
UGT2A3, DSC2, CTD-2547E10.6, RP11-215A19.2, ANXA3, RP11-506K19.1, CALML3, AC027682.1, ARHGEF34P, CST6, LSR, SACK1B, PPL, RP11-192I24.1, LYPD6B, BCAM, BNC1, COL17A1, RP11-403I13.9, UGT2B17, C3orf85, SLC7A5, LAMA5, OOSP1, RP5-944M2.4,
S100A11, SLCO2A1, AF011889.5, XXBAC-BPG181B23.6, RP11-588H23.5, RP11-403I13.4, PTPRF, RP11-382B18.5, AC055876.1, TSSK1B, MAL2, NLRP3P1, IGHG4, SPINT2, AL589743.1, RP11-761N21.2, RP11-100G15.10, EHF, AC213203.1, PRR15L, KIAA0040, RP11-402P6.9, TBX3, SACK1H, AZGP1,
IFITM4P, OR6E1P, MUC16, FLNB, CDC50B, ERVV-2, VIT, TPM1, AC069513.1, RP11-369J21.13, CALML5, ITGA9, RP1-73A14.1, C11orf97, CGB7, AMOT, RP11-788A1.1, GJB4, SLC27A6, AC007389.1, PIK3R6, TP53TG3D, RNASE2, IGHG2, RP11-392E22.5,
RP11-672F9.1, ACTC1, MYO1D, RPSAP35, LRATD2, MBL3P, CLDN3, PKP2, IGF2, ST3GAL1P1, RHOXF1P2, RP11-885B4.2, CD48, RP3-465N24.5, CTAGE4, CRYBG2, FREM2, AL590763.16, HSD3B1, MMP9, REG3A, RP11-368M16.7, TP53TG3, ACSM4, CTD-2285G11.1,
RP11-69H7.2, RP11-20P5.2, ZBTB45P1, ASCL5, AC018755.18, CEACAM20, PODXL, LCP1, TRPC5OS, CDX1, CGN, MMP12, CLDN34, SCAMP1, FERMT1, SLC25A24P1, ALPI, RP11-249L12.1, EDDM3A, SYT14P1, ELF3, AC093724.2, LAMC2, MGAM2, GRIFIN,
GLUD1P6, KRT6C, ZNF705A, CCDC179, OR2C3, EPAS1, ENPP7P3, DEFB109B, KRT7, RNASE3, SNAPC5P1, MFGE8, RP11-486O13.5, OR5BK1P, KRTAP5-2, OR5BT1P, S100A14, ABCB1, C1orf116, RP11-32B5.2, ELF5, KRT6B, GUCY2C, OPLAH, PVALEF,
PTK7, LTB, AC131097.4, PERM1, STXBP2, CD177P1, RP1-172N19.1, SPINK7, GREP1, HPGD, GS1-259H13.13, IGLC1, LRRN4, CAPN1, PIEZO1, MUC1, PGLYRP4, RP11-343C2.9, AHNAK, RP11-1223D19.2, LILRA3, CTSV, GJA5, KRT16, DMBT1,
AC005041.11, KRT13, HORMAD1, DENND1C, CPZ, AC234582.1, KB-1269D1.8, IGKJ2, AL008723.1, KCNN4, KRT4, MYH9, OR5AH1P, ACSM5P1, DAG1, IGFALS, CYP2S1, GS1-124K5.8, FIGNL2, CLIC3, VENTXP7, TRIM29, CRNN, BAMBI, RP11-141C7.5,
ARSI, NHSL3, KLF5, SEMA3D, GPR79P, GAGE13, RP11-131M6.1, MSLN, YTHDF3, RP11-303G3.6, COL18A1, FURIN, RP11-495P10.10, RP11-605P22.1, MMP23A, CYBA, KRT14, NBPF4, STK26, TJP2, RPL23AP1, AC023908.1, KLRG2, ADAMTS18, RP11-175I6.1

Transcription factor: OVOL1 (ovo like transcriptional repressor 1)
